# R8stR

Organism: Caenorhabditis elegans
Source: WormBase anatomy annotations

Male sensory rays, structural cell

Genes expressed here (10):
- mab-7 (Protein male abnormal 7): WBPaper00031131
- smp-2 (Sema domain-containing protein): uncertain, WBPaper00005258
- ram-5 (ZP domain-containing protein): WBPaper00004197
- hsp-43 (SHSP domain-containing protein): uncertain, WBPaper00004387
- unc-130 (Forkhead box protein unc-130): WBPaper00004380
- rcan-1 (Calcipressin-like protein): uncertain, WBPaper00005829
- sin-3 (Paired amphipathic helix protein sin-3): WBPaper00029394
- srd-1 (Serpentine receptor class delta-1): WBPaper00002314
- eff-1 (Protein kinase domain-containing protein): uncertain, WBPaper00005122
- chn-1 (E3 ubiquitin-protein ligase CHIP): uncertain, WBPaper00006537

Genes expressed here: uncertain, WBPaper00013489 (13):
AH6.3 aptf-4 ceh-48 ces-2 cwp-1 cwp-2 cwp-3 cwp-4 egl-46 hlh-10 srw-140 tbb-4 twk-9

Identifier: WBbt:0003972
Parent terms: is a post-embryonic cell; is a ray structural cell; part of ray 8 right
